# ERBB2 signaling pathway

Organism: Canis lupus familiaris
Source: Gene Ontology annotations
Aspect: biological process
Evidence codes: IBA biological aspect of ancestor; IEA electronic annotation

The series of molecular signals initiated by binding of a ligand to the tyrosine kinase receptor ERBB2 on the surface of a cell. The pathway ends with regulation of a downstream cellular process, e.g. transcription. ERBB2 receptors are themselves unable to bind to ligands, but act as a signal-amplifying tyrosine kinase within a heterodimeric pair.

Genes annotated directly (2):
- CPNE3 (copine 3): involved in, IBA; IEA
- ERBB2 (erb-b2 receptor tyrosine kinase 2): involved in, IEA

Further genes annotated to more specific terms (10):
EGF, EGFR, ERBB3, ERBB4, EREG, HBEGF, MAP2K1, MAPK1, MYOC, RAF1

Identifier: GO:0038128
Synonyms: ERBB2 signalling pathway; HER2 signaling pathway; NEU signaling; receptor tyrosine-protein kinase erbB-2 signaling pathway
Parent terms: is a ERBB signaling pathway
Child terms with annotated genes: ERBB2-ERBB3 signaling pathway (5); ERBB2-EGFR signaling pathway (4); ERBB2-ERBB4 signaling pathway (3)
